CAMKK-AMPK signaling cascade
Nakaseomyces glabratus CBS 138, Gene Ontology annotations

The series of molecular signals in which calmodulin-dependent protein kinase activity enabled by a CAMKK directly activates an AMPK. The cascade begins with calmodulin binding calcium which in turn binds CAMKK enabling its calmodulin-dependent protein kinase activity. The cascade ends with AMP-activated protein kinase activity.

Identifier: GO:0061762
Parent terms: is a calcium-mediated signaling
Aspect: biological process
Evidence codes: IEA electronic annotation

Genes annotated directly (1):
- SNF1 (AMP-activated serine/threonine-protein kinase catalytic subunit SNF1): acts upstream of or within, IEA
